GO term: somatic diversification of immune receptors via somatic mutation
Species: Mus musculus
Database: Gene Ontology annotations
Description: The process in which immune receptor genes are diversified through somatic mutation.
Identifier: GO:0002566
Parent terms: is a somatic diversification of immune receptors
Child terms with annotated genes: somatic hypermutation of immunoglobulin genes (16)
Aspect: biological process
Evidence codes: IDA direct assay

Genes annotated directly (1):
- Adar (adenosine deaminase, RNA-specific): acts upstream of or within, IDA PMID:23209284

Further genes annotated to more specific terms (16):
- Aicda (activation-induced cytidine deaminase)
- Polq (polymerase (DNA directed), theta)
- Ighd (immunoglobulin heavy constant delta)
- Nuggc (nuclear GTPase, germinal center associated)
- Mlh1 (mutL homolog 1)
- Ung (uracil DNA glycosylase)
- Polb (polymerase (DNA directed), beta)
- Msh6 (mutS homolog 6)
- Hmces (5-hydroxymethylcytosine (hmC) binding, ES cell specific)
- Samhd1 (SAM domain and HD domain, 1)
- Rev1 (REV1, DNA directed polymerase)
- Polm (polymerase (DNA directed), mu)
- Msh2 (mutS homolog 2)
- Pms2 (PMS1 homolog2, mismatch repair system component)
- Mcm3ap (minichromosome maintenance complex component 3 associated protein)
- Exo1 (exonuclease 1)
